Micrococcus luteus: curated Gene Ontology annotations
Source: UniProt-GOA
Evidence codes: IDA direct assay; ISS sequence or structural similarity

DNA-templated transcription termination (biological process, GO:0006353)
- rho (Transcription termination factor Rho): involved in, IDA PMID:8557681

cytoplasm (cellular component, GO:0005737)
- dnaN (Beta sliding clamp): located in, ISS

ATP-dependent activity, acting on RNA (molecular function, GO:0008186)
- rho: enables, IDA PMID:8557681

magnesium ion binding (molecular function, GO:0000287)
- hexs-b (Hexaprenyl-diphosphate synthase large subunit ((2E,6E)-farnesyl-diphosphate specific)): enables, IDA PMID:21068379
- hexs-a (Hexaprenyl-diphosphate synthase small subunit ((2E,6E)-farnesyl-diphosphate specific)): enables, IDA PMID:21068379

transferase activity, transferring alkyl or aryl (other than methyl) groups (molecular function, GO:0016765)
- hexs-b: enables, IDA PMID:7174655
- hexs-a: enables, IDA PMID:7174655
